Gene list: CDK17
Species: Homo sapiens
Database: Harmonizome dataset Kinase Library Serine Threonine Kinome Atlas
Description: cyclin-dependent kinase 17. The protein encoded by this gene belongs to the cdc2/cdkx subfamily of the ser/thr family of protein kinases. It has similarity to a rat protein that is thought to play a role in terminally differentiated neurons. Alternatively spliced transcript variants encoding different isoforms have been found. [provided by RefSeq, Jul 2010] (NCBI Entrez Gene Database, 5128)
Set type: kinase
Association: substrate-kinase associations from high-thorughput phosphoproteomics data
Measurement: protein phosphorylation by PSPA

Genes (100):
SNTB1, SACK1G, NECAB2, FNBP1, BBC3, PLEKHG2, PLEKHG5, FOXQ1, FOXL2, ATG2A, PCLO, COBL, CHAMP1, SOX15, TNIP1, KMT2B, CACNA1H, PERM1, PROB1, SART1, IQCE, MICALL1, MAP7D3, IRAK1, TANC1,
LRFN4, TXNRD3, STRN4, HSPA12B, SRP72, CEP89, ZNF608, USP43, NUP35, SEMA4C, UBN2, ZNF687, TRIP10, WIPF3, NKX2-4, TFPT, INO80B, CLIP3, RABEPK, BRSK1, ZNF777, FLJ22184, PRR14, PHLDB1, MRTFA,
RAD9A, SRCAP, CEBPE, MAP3K11, ARHGAP22, SCAF11, COIL, ACVR2A, TAF4, BAG3, KANK1, CDT1, POM121, CNOT12, COL14A1, OBSCN, KLHDC4, KCTD14, MTX1, PHF20, CARMIL2, AGAP2, LRP2, ZNF598, TMIGD2,
UBAP2L, GORASP1, WIZ, REPIN1, SPEG, RPS6KA4, TNS1, PCDH1, HASPIN, RGL3, ANKRD34A, RAVER1, MYO9B, ARID5A, TNRC18, ITPKB, PIK3R2, KCTD2, MSL1, MAST1, MAST2, MAST3, MAST4, CCDC86, ARHGEF11
